# stem cell fate specification

Organism: Arabidopsis thaliana
Source: Gene Ontology annotations
Aspect: biological process
Evidence codes: IMP mutant phenotype

The process in which a cell becomes capable of differentiating autonomously into a stem cell in an environment that is neutral with respect to the developmental pathway. Upon specification, the cell fate can be reversed.

Genes annotated directly (1):
- AT5G65900 (DEA(D/H)-box RNA helicase family protein): acts upstream of or within, IMP PMID:33751089

Identifier: GO:0048866
Parent terms: is a cell fate specification; part of stem cell fate commitment
